# Dalfampridine

Organism: Homo sapiens
Source: Harmonizome dataset DrugBank Drug Targets
Set type: drug
Association: protein-drug associations by manual literature curation
Measurement: association by literature curation

Genes (16):
KCNA1 KCNA10 KCNA2 KCNA3 KCNA4 KCNA5 KCNA6 KCNA7 KCNB1 KCNB2 KCNC1 KCNC2 KCNC3 KCND1 KCND2 KCND3

Link: http://www.drugbank.ca/drugs/DB06637
